Organism: Sus scrofa
Source: Gene Ontology annotations
Aspect: molecular function
Evidence codes: IBA biological aspect of ancestor; IEA electronic annotation

Genes annotated directly (3):
- DNMT1 (DNA methyltransferase 1): enables, IEA; IBA
- DNMT3A (DNA methyltransferase 3 alpha): enables, IEA; IBA
- DNMT3B (DNA methyltransferase 3 beta): enables, IEA

GO term: DNA (cytosine-5-)-methyltransferase activity
Catalysis of the reaction: a 2'-deoxycytidine in DNA + S-adenosyl-L-methionine = a 5-methyl-2'-deoxycytidine in DNA + H+ + S-adenosyl-L-homocysteine.
Identifier: GO:0003886
Parent terms: is a S-adenosylmethionine-dependent methyltransferase activity; is a DNA-methyltransferase activity
Child terms with annotated genes: DNA (cytosine-5-)-methyltransferase activity, acting on CpG substrates (1)
